# metal cation:monoatomic cation antiporter activity

Organism: Mus musculus
Source: Gene Ontology annotations
Aspect: molecular function
Evidence codes: IEA electronic annotation

Enables the transfer of a solute or solutes from one side of a membrane to the other according to the reaction: solute(out) + Na+(in) = solute(in) + Na+(out).

Genes annotated directly (2):
- Slc30a1 (solute carrier family 30 (zinc transporter), member 1): enables, IEA
- Slc30a10 (solute carrier family 30, member 10): enables, IEA

Further genes annotated to more specific terms (41):
Slc24a4 Slc24a1 Slc8a3 Slc24a3 Slc4a8 Slc9a7 Slc30a5 Slc41a1 Letm1 Slc4a9 Chp2 Slc30a2 Slc30a9 Slc9a3 Slc9a5 Slc9a9 Slc9d1 Slc9a6 Slc41a3 Slc17a7 Slc30a3 Slc9a8 Slc9b2 Chp1 Slc8a2
Slc38a3 Ghitm Slc4a10 Tmem65 Slc11a1 Slc30a8 Slc24a2 Slc8b1 Slc9c1 Slc24a5 Slc17a6 Slc9a4 Slc9a1 Slc38a5 Slc9a2 Slc8a1

Identifier: GO:0140828
Parent terms: is a antiporter activity; is a metal ion transmembrane transporter activity
Child terms with annotated genes: calcium:monoatomic cation antiporter activity (14); solute:potassium antiporter activity (20); metal cation:proton antiporter activity (27); magnesium:sodium antiporter activity (2); sodium,bicarbonate:chloride antiporter activity (3)
